# Chromosome 22q deletion

Organism: Homo sapiens
Source: Enrichr library Rare Diseases AutoRIF ARCHS4 Predictions
Set type: genes associated with a disease
Resource: https://amp.pharm.mssm.edu/geneshot/

Genes (200):
CLUH, GPR107, ABCA2, CLIP2, GIT1, ERF, SYMPK, BTBD2, KIF1C, DNAJB2, PHRF1, PRRC2B, BLTP2, MINK1, RERE, RAB35, REXO1, ATXN7L3, ABL1, SUPT6H, ZNF592, UBTF, RANGAP1, NACC2, TNK2,
CIC, MAP3K10, STRN4, INCENP, TOM1L2, PPP6R1, MARK2, DVL1, TRIM28, TAOK2, SENP3, POLR2A, SRCAP, TBC1D9B, NFE2L1, PTPN11, GATAD2A, AP3D1, PPP3R1, SMG5, TMEM63B, PTPA, ANAPC2, DCTN1, NEURL4,
RAI1, PRPF8, SEPTIN9, NOP9, DYNC1H1, NELFB, SNRNP70, CMTR1, ZC3H7B, GBF1, CHD3, ARHGEF25, TCF20, INTS1, DNM2, USP19, CABIN1, ACIN1, HECTD4, SCAF1, ACTN4, PLCG1, APP, CPSF7, SPTBN1,
KMT2B, GAK, PKD1, UPF1, ARHGAP35, AKT1, SKI, PRPF19, HTT, TESK1, ATP2A2, PPP1R12C, KDM5C, PKD1P1, TMEM259, PLEKHM2, PRR12, HCFC1, PIP5K1C, KLC2, TRIO, NFIX, BAG6, TMEM184B, DGCR2,
INF2, BCAR1, GNB1, CENPB, PSMD3, CLPTM1, SUPT5H, SLC4A2, MTCL2, INPPL1, PRKACA, CNOT12, DNAJC5, PLXNB2, GLYR1, SREBF2, PHF2, NCOR2, UBR4, LENG8, SEC16A, MOGS, MAP4, SRRM2, CSNK1G2,
BCL2L2, MPRIP, PCNX3, MGRN1, TNRC18, PPP1R9B, CHERP, NFIC, ADD1, MAPK8IP3, SGSM2, TRRAP, MEGF8, DAB2IP, MFN2, CNOT3, HDLBP, ACAP3, FBRS, ZMIZ2, LARP1, U2AF2, RP11-958N24.1, SBF1, HNRNPUL1,
ANKRD52, ATN1, CCAR2, SPTAN1, SPTBN2, CDC42BPB, GCN1, FAM168B, GANAB, PI4KA, PTPN23, ZSWIM8, YWHAG, HNRNPUL2, HUWE1, POM121, FBXL19, FAM168A, CTIF, PRRC2A, ZDHHC5, CEP170B, MLLT1, SIN3B, TNPO2,
ATXN2L, EIF4G1, WDTC1, NUMA1, HNRNPL, EEF2, NACC1, PLXNB3, WNK1, ZNF865, SCRIB, SH3GLB2, MTSS2, ARF3, SYNGAP1, GTF3C1, TRAPPC10, SF1, NDST1, RPTOR, DVL3, CAMTA2, KHSRP, ARHGEF11, CARM1
